Organism: Homo sapiens
Source: ChEA3, ARCHS4 co-expression library
Content: the 300 genes whose expression follows the factor's most closely across public RNA-seq samples

Co-expressed genes (300):
ZNF528 ZNF883 TMPOP2 ZNF555 SRSF6 LRIT2 GDAP1 EIF4EBP2P3 THAP9 YWHAQP9 TCF4 USP3 SOX11 NMUR1 LRIF1 ST6GAL2 MARCKS CATSPER2 KLHL28 STMN1 RBM39 SOX4 GPR82 SRSF3 ZNF644
IAH1 B3GAT2 GALK2 ETNK1 NT5C2 ZMYM5 NFE2L1 TZMP1 PSMC6 HDGF ZBTB35 U2AF2 MOGAT3 CDC42BPB ZNF891 MRGPRX2 TRAF7 INPPL1 ATXN7L3 SANBR ZNF431 EIF4G1 NACC1 CAPNS1 DUSP18
ZFP37 BAG6 TAOK2 MINK1 ZNF286B THAP12P9 MARCHF6 ARF3 FAM110B GANAB GNB1 HNRNPL PRKCSH ZNF136 ZNF451 NOP9 HDLBP MORN3 NUCB1 PRRC2A TMEM256P2 NELFB RAD23B MRPL42 SH3YL1
ZNF626 WNK3 RPL36P19 HNRNPUL1 RO60 ZNF292 CHMP4B RPGRIP1L SDF4 IARS2P1 MORF4L1 BLTP2 ZNF624 PRPF19 MOGS MGAT4B UPF1 ZNF286A CLUH ACVR2A MLLT11 ZNF969P ERF CENPB PTPA
INTS1 RAD52 LRIG3 SZRD1 GPR137C TIA1 FLII YKT6 FAM120A PIAS2 SYNC DVL1 KCNV1 DAZAP1 HELB KDM5C LAMP1 ZC3H7B EFHC1 HNRNPAB KIF1C LASP1 NDST1 MYH9 CARM1
CFL1P1 AKT1 SBNO1 TCF23 RRBP1 TLN1 MYO1C ACTN4 ZNF598 LRRC59 P4HB SUPT6H SPATA6L SLC4A2 ZNF410 SCAF1 GRINA MCC ACIN1 PPP1CB DNAJC5 EPHA5 HNRNPUL2-BSCL2 STRN4 ANKRD12
ATP1A1 TMEM259 ZNF284 SCRIB ATN1 HEATR4 NXNL2 TRIM28 BTBD2 PLXNB2 VARS1 ZNF708 SBF1 GNB2 SKI IRAK1BP1 PGAP1 SH3BP5L PRKACA ZNF43 ZNF417 LZTS2 ANKRD52 WDR1 MLLT1
NFIB TUBA1A MFN2 ANKRD20A19P YBX1 CXADR EEF2 AP3D1 SNRNP70 NYAP2 IRAK1 HNRNPUL2 NOMO2 SLX4IP HDAC2 INF2 AKT1S1 APH1A CALM2 ROBO2 DPYSL2 YWHAQP6 SLC39A7 RUFY2 ARHGDIA
SSBP2 CIC CSRNP3 PKM PIP5K1C PPIP5K2 GATAD2A MLEC MPRIP ABL1 SMIM8 NIBAN2 THAP6 MTND2P4 EXOSC6 FBXL19 ACTN1 ARFGAP1 MAZ SLFN12L TAS2R4 FOXL2NB PPP1R9B AMN1 RPS3AP3
EFCAB6 GLYR1 CEACAM19 TPD52L2 PBX2 RGPD5 FAM117B PPP6R1 ATAD3A SLC35F1 BSG ACTR6 ALG9 TFE3 SART1 BNIP2 ZNF677 CTDNEP1 ARHGEF11 GPBP1 POU5F2 PCNX3 SYNJ2BP OR7D2 NEURL4
ZDHHC15 PIEZO1 CNOT12 PPP1R14B GCN1 ZNF512B SMG5 FLNA GSTA4 LONP1 OR11A1 TPM4 ARHGAP35 CRTAP UBE2M GSK3A RAB35 CAPN1 AP4S1 PPP5D1P SLC12A4 DNM2 GIPC1 PTBP2 PLEKHM2
CALR RPS6KA4 PLCB3 MRPS17P1 ABHD18 ERGIC1 ZNF134 ANKRD10 TMEM63B MORN4 CD151 ZNF354A PPP1R12C INCENP RAB1B MAPK1IP1L EYS SYMPK ZNF91 HIRA PDAP1 OLA1P3 H3-3B ARRDC3 APP

Transcription factor: ZNF14 (zinc finger protein 14)
